microRNA set: NONHSAG049895
Species: Homo sapiens
Database: miEAA, NPInter precursor

microRNAs (5):
- hsa-mir-32
- hsa-mir-448
- hsa-mir-148a
- hsa-mir-30c-1
- hsa-mir-148b
